Organism: Rattus norvegicus
Source: Gene Ontology annotations
Aspect: biological process
Evidence codes: IBA biological aspect of ancestor; IEA electronic annotation; ISO sequence orthology; ISS sequence or structural similarity

Genes annotated directly (4):
- Nt5c2 (5'-nucleotidase, cytosolic II): involved in, IBA
- Hint1l2 (histidine triad nucleotide binding protein 1 like 2): involved in, IBA
- Pde2a (phosphodiesterase 2A): involved in, IEA
- Hint1 (histidine triad nucleotide binding protein 1): involved in, ISS; IBA; ISO

Further genes annotated to more specific terms (96):
AABR07028748.1, AABR07071101.1, AC110981.1, Ada, Adpgk, Aldoa, Aldoart2, Aldob, Aldoc, Ampd3, Bcl2l13, Bpgm, Col6a1, Eno1, Eno2, Eno3, Eno4, Enpp1, ENSRNOG00000063421, ENSRNOG00000066746, Entpd1, Entpd4, Fabp1, Fkrp, Foxk1,
Foxk2, Galk1, Galt, Gapdh, Gapdhl10, Gapdhl2, Gapdhl3, Gapdhs, Gck, Gda, Gnat1, Gpi, Hk1, Hk2, Hk3, Hkdc1, Hprt1, Hspa12a, Itpa, Lipa, LOC108352348, LOC120096209, LOC120101714, LOC134480667, LOC134480898,
LOC134481589, LOC134483923, LOC246267, Mfsd8, Mir100hgl, Mttp, Nt5c, Nt5c1a, Nt5c1b, Nt5e, Nt5m, Nudt18, Nudt9, Pde10a, Pde1a, Pde4a, Pde4b, Pde4c, Pde4d, Pde5a, Pde7a, Pde8b, Pde9a, Pfkfb1, Pfkfb2,
Pfkfb3, Pfkfb4, Pfkl, Pfkm, Pfkp, Pgam1, Pgam2, Pgk1, Pgk1l1, Pgk2, Pklr, Pkm, Pkml1, Pnp, Tpi1, Tpi1l1, Tpi1l2, Ucp2, Urad, Urah, Xdh

GO term: purine ribonucleotide catabolic process
The chemical reactions and pathways resulting in the breakdown of a purine ribonucleotide, a compound consisting of ribonucleoside (a purine base linked to a ribose sugar) esterified with a phosphate group at either the 3' or 5'-hydroxyl group of the sugar.
Identifier: GO:0009154
Synonyms: purine ribonucleotide breakdown; purine ribonucleotide catabolism; purine ribonucleotide degradation
Parent terms: is a purine nucleotide catabolic process; is a purine ribonucleotide metabolic process; is a ribonucleotide catabolic process
Child terms with annotated genes: ITP catabolic process (1); AMP catabolic process (8); cAMP catabolic process (8); IMP catabolic process (7); ADP catabolic process (71); GMP catabolic process (8); cGMP catabolic process (6); GDP catabolic process (2)
